Organism: Homo sapiens
Source: Enrichr library DisGeNET
Set type: genes associated with a disease
Resource: https://www.disgenet.org

Genes (10):
AMN, CBLIF, DKK1, PEX7, APP, PGM3, PHYH, CUBN, DYNC1H1, DAB1

Gene set: Hypesthesia
